Organism: Mus musculus (genes given as human orthologs)
Source: Harmonizome dataset WikiPathways Pathways 2014
Set type: pathway

Genes (24):
MAP2K2 JAK3 IL2RG GRB2 IRS1 PIK3R1 IRS2 STAT5B TYK2 PTPN11 STAT5A KAT5 STAT3 MAP2K1 STAT1 IL9R SOCS3 MAPK3 SHC1 VCP AKT1 MAPK1 JAK1 IL9

Set: IL-9 Signaling Pathway(Mus musculus)
Link: http://www.wikipathways.org/instance/WP10_r69132
